# cleft palate-lateral synechia syndrome

Organism: Rattus norvegicus
Source: Alliance of Genome Resources disease annotations
Evidence codes: IEA electronic annotation

A physical disorder that is characterized by fusion of maxilla and mandible.

Associated genes (1):
- Bmp4 (bone morphogenetic protein 4): implicated via orthology, IEA based on Bmp4 (Mmu)

Identifier: DOID:0080313
Synonyms: CPLS Syndrome; syngnathia
Parent terms: is a physical disorder; is a syndrome; is a Jaw Abnormalities; is a Mouth Abnormalities
